SLC29A1 (Homo sapiens): relations recorded in curated interaction databases

SLC29A1 interacts with ADGRE5 (IntAct/BioGRID) [PMID 28514442, 33961781]; ADGRG5 (IntAct/BioGRID) [PMID 28514442, 33961781]; ANPEP (BioGRID) [PMID 34709727]; APEX1 (BioGRID) [PMID 28986522]; APLNR (IntAct/BioGRID) [PMID 28514442, 33961781]; AQP1 (IntAct) [PMID 23219802]; ARF6 (BioGRID) [PMID 34079125]; ATP2B4 (IntAct) [PMID 23219802]; B3GAT1 (BioGRID) [PMID 34079125]; C11orf52 (BioGRID) [PMID 34079125]; CA9 (BioGRID) [PMID 28692057]; CAV1 (BioGRID) [PMID 34079125]; CCR6 (BioGRID) [PMID 33961781]; CD3D (BioGRID) [PMID 33961781]; CD47 (IntAct) [PMID 23219802]; CDC42 (BioGRID) [PMID 31871319]; CHRM4 (IntAct/BioGRID) [PMID 28514442, 33961781]; CLRN2 (BioGRID) [PMID 33961781]; COPS5 (BioGRID) [PMID 31950832]; CREB3 (IntAct/BioGRID) [PMID 21516116, 31515488]; CTDSPL (IntAct/BioGRID) [PMID 27880917]; CX3CL1 (BioGRID) [PMID 33961781]; DIRAS3 (BioGRID) [PMID 34079125]; DNAJB6 (BioGRID) [PMID 33961781]; EPB42 (IntAct) [PMID 23219802].
SLC29A1 interacts with ERGIC1 (BioGRID) [PMID 34079125]; EZR (BioGRID) [PMID 34079125]; FLOT1 (IntAct) [PMID 23219802]; FLOT2 (IntAct) [PMID 23219802]; FPR2 (IntAct/BioGRID) [PMID 28514442, 33961781]; GJA8 (BioGRID) [PMID 33961781]; GJD3 (BioGRID) [PMID 34079125]; GNB2 (IntAct/BioGRID) [PMID 28514442]; GPR12 (BioGRID) [PMID 33961781]; GPR17 (BioGRID) [PMID 33961781]; GPR21 (IntAct/BioGRID) [PMID 28514442, 33961781]; HDDC3 (BioGRID) [PMID 33961781]; HRAS (IntAct/BioGRID) [PMID 30194290, 30639242]; HTR2C (IntAct/BioGRID) [PMID 28298427]; HTR3A (IntAct/BioGRID) [PMID 28514442, 33961781]; ICAM4 (IntAct) [PMID 23219802]; KCNJ2 (IntAct) [PMID 32541000]; KCNK3 (IntAct) [PMID 36012204]; KRAS (IntAct/BioGRID) [PMID 30194290, 30639242, 34079125]; LAMP1 (IntAct/BioGRID) [PMID 29568061, 34079125]; LAMP2 (BioGRID) [PMID 34079125]; LAMP3 (BioGRID) [PMID 34079125]; LAMTOR1 (BioGRID) [PMID 34079125]; LGALS3 (BioGRID) [PMID 33961781]; LGALS9 (BioGRID) [PMID 26186194, 31995728, 33961781].
SLC29A1 interacts with LLCFC1 (BioGRID) [PMID 33961781]; LYN (BioGRID) [PMID 34079125]; MARCKS (BioGRID) [PMID 34079125]; MS4A15 (BioGRID) [PMID 33961781]; MTNR1B (IntAct/BioGRID) [PMID 26514267]; NIPAL1 (BioGRID) [PMID 33961781]; NMUR2 (BioGRID) [PMID 33961781]; NRAS (IntAct/BioGRID) [PMID 30194290]; OR10H1 (BioGRID) [PMID 33961781]; OR10H2 (BioGRID) [PMID 33961781]; P2RY2 (BioGRID) [PMID 33961781]; PDPK1 (IntAct/BioGRID) [PMID 31980649]; PTGIR (IntAct/BioGRID) [PMID 28514442, 33961781]; RAB11A (BioGRID) [PMID 34079125]; RAB2A (BioGRID) [PMID 34079125]; RAB35 (BioGRID) [PMID 34079125]; RAB3B (BioGRID) [PMID 34079125]; RAB5A (IntAct/BioGRID) [PMID 31980649]; RAB5C (BioGRID) [PMID 34079125]; RAB7A (BioGRID) [PMID 34432599]; RAB9A (BioGRID) [PMID 34079125]; RAC1 (IntAct/BioGRID) [PMID 31871319, 31980649]; RAC2 (BioGRID) [PMID 31871319]; RAC3 (BioGRID) [PMID 31871319]; RHOA (BioGRID) [PMID 31871319].
SLC29A1 interacts with RHOB (BioGRID) [PMID 31871319, 34079125]; RHOC (BioGRID) [PMID 31871319]; RHOD (BioGRID) [PMID 31871319]; RHOF (BioGRID) [PMID 31871319]; RHOG (BioGRID) [PMID 31871319]; RHOJ (BioGRID) [PMID 31871319]; RHOQ (BioGRID) [PMID 31871319]; RNF4 (BioGRID) [PMID 29180619]; RPN1 (BioGRID) [PMID 34079125]; RXFP1 (BioGRID) [PMID 33961781]; S1PR4 (BioGRID) [PMID 33961781]; SCN4A (BioGRID) [PMID 33961781]; SH2D3C (IntAct/BioGRID) [PMID 31980649]; SIDT2 (BioGRID) [PMID 33961781]; SIGLECL1 (IntAct/BioGRID) [PMID 28514442, 33961781]; SLC14A1 (IntAct) [PMID 23219802]; SLC17A2 (IntAct/BioGRID) [PMID 28514442, 33961781]; SLC18A1 (IntAct/BioGRID) [PMID 28514442, 33961781]; SLC18A2 (BioGRID) [PMID 33961781]; SLC22A16 (IntAct/BioGRID) [PMID 28514442, 33961781]; SLC22A2 (BioGRID) [PMID 33961781]; SLC22A9 (IntAct/BioGRID) [PMID 28514442, 33961781]; SLC24A3 (BioGRID) [PMID 33961781]; SLC2A1 (IntAct) [PMID 23219802]; SLC39A12 (IntAct/BioGRID) [PMID 28514442, 33961781].
SLC29A1 interacts with SLC40A1 (IntAct) [PMID 23219802]; SLC4A1 (IntAct) [PMID 23219802]; SLC8A3 (BioGRID) [PMID 33961781]; SPCS1 (BioGRID) [PMID 33961781]; SRC (IntAct/BioGRID) [PMID 28514442, 33961781]; STK19 (BIND/IntAct/BioGRID/HPRD) [PMID 14667819]; STOM (IntAct) [PMID 23219802]; STX4 (BioGRID) [PMID 34079125]; STX6 (BioGRID) [PMID 34079125]; STX7 (BioGRID) [PMID 34079125]; SYT6 (BioGRID) [PMID 33961781]; TGOLN2 (IntAct/BioGRID) [PMID 29568061, 35696571]; TM2D2 (BioGRID) [PMID 33961781]; TMEM169 (BioGRID) [PMID 33961781]; TMEM17 (IntAct/BioGRID) [PMID 26638075]; TMEM63A (BioGRID) [PMID 33961781]; TNFRSF10C (BioGRID) [PMID 33961781]; TP53 (BioGRID) [PMID 32807901]; TRIM25 (BioGRID) [PMID 29117863]; TRIM67 (BioGRID) [PMID 36215168]; TTYH1 (BioGRID) [PMID 33961781]; TUBB (BioGRID) [PMID 34079125]; UPK1A (IntAct/BioGRID) [PMID 28514442, 33961781]; ZFPL1 (BioGRID) [PMID 34079125].